# Posterolateral visual area, layer 1

Organism: Mus musculus (genes given as human orthologs)
Source: Harmonizome dataset Allen Brain Atlas Adult Mouse Brain Tissue Gene Expression Profiles
Set type: tissue
Association: gene-tissue associations by differential expression of gene across tissues
Measurement: gene expression by in situ hybridization

High expression (1522):
CAPZB, ZMYND19, CITED2, POU3F2, PHKA2, ZNF652, PHF1, CILK1, STK40, GNL3, SYP, MINDY4, GADL1, REX1BD, SPPL3, DLG1, IKZF2, MARCHF6, ZFYVE27, TENT2, AHRR, OSBPL10, SCN11A, DUSP26, PPP2CA,
SLC12A5, CAND2, ZC3H10, RAI1, TNPO3, OTOL1, FAM110D, ZNF334, TAF5L, SETD4, MAN2B1, DNAH5, TIMM8B, PPFIA3, RARS2, GLYCTK, ARHGAP32, ANK3, MAT2B, LYRM1, GPKOW, MYRIP, SBDS, CD47, ZNF598,
AIMP1, MRPL55, FADD, DNAJC8, ATG4C, TTYH3, DIS3L2, TMEM119, SPATA25, SACK1F, ANKRD42, HOXB3, CD34, UBL5, DNASE1L1, JSRP1, XRCC4, SLC46A3, BKGD, CALHM6, RPA2, RPTN, ABL1, CCDC70, ABCB6,
GMEB1, C3orf70, LASP1, BAZ1A, NUSAP1, FMN2, CA4, LAT, METTL25B, SLC17A5, FERD3L, API5, PTGS2, CTDSPL2, BORCS6, PPAN, CLDN9, GTF2H4, PTPN6, TIMM17B, CLEC4F, FIBIN, PSME3IP1, NUMBL, INSM2,
STK25, EDC4, ICA1, RBM15B, FRMD6, ATP13A1, MRPL48, CNTN3, RSPH6A, MIMS2, PIK3R5, RIPOR1, PPP1R9B, FARP1, HPS3, ADPGK, WNT10A, TRIM44, TVP23B, LOC101928220, AKIRIN1, TMBIM4, TMEM138, TMOD4, CRK,
FOXS1, ARFGAP3, PHACTR1, OVOS2P, YJU2, PDZRN3, TESMIN, WDR33, KALRN, KCNN4, ARV1, LYSMD4, ARNT, LTB, NUDT5, CASP7, AGMAT, RBFOX2, FAM110A, RNF214, OR9Q1, ZNF648, SFMBT1, PIM3, ACSS3,
CABLES1, BRSK1, BYSL, SLC34A3, ADAM17, UNC13A, TYRP1, RHBDL1, EHHADH, HM13, SHARPIN, POLR3C, TBX4, HTRA2, CNTF, ABHD6, TMUB2, HOXA6, TBC1D19, NOC4L, TRRAP, DDX27, CCDC93, CRACR2B, MPV17,
HOXD12, UCMA, YY1, CHP2, FGR, PAWR, ESRP1, GCK, ATG12, ZC3H11A, JAZF1, GAL3ST1, RAD23B, PRKAR2B, CD8A, AGXT, HMX2, PTPRK, B3GNT3, AREG, STX1A, DAB2IP, ZNF35, DSN1, RYK,
RTL1, WHR1, CCAR2, HIGD2A, EFHD2, ZMYND8, MYO1F, SLITRK1, PTX3, TOE1, CTNND1, HHIPL2, HUS1B, SUSD3, DYM, IL27, IFT38, DACT2, OGA, TIMM10B, BLTP3B, CD7, RTBDN, CRYBB1, TSSK2,
CTPS2, ZC3HAV1, LRRC69, TMEM86A, PLA2G4B, PER2, SNX15, LPCAT4, SLC25A43, RAB4B, SLC66A1, SEC22A, LLGL2, OAF, DDX42, UBTD2, GSK3B, BBIP1, OTUB2, NPTX2, TIMM21, DTX3, CFAP410, GDF6, RPF2,
CNBD2, NMD3, IFRD1, LARP6, SORL1, CDH26, TNFRSF19, MCL1, PQBP1, CACNB3, TMEM167B, PGBDF, FAM53C, ARPP21, EDA2R, TIMM44, SSMEM1, KDM7A, SYN1, FUT1, ZDHHC8, EGR2, CD200R1L, LARGE1, SLC6A18,
HSD3B2, MAFF, LMTK2, PPP1R14D, ACVR1B, WSB2, GSC2, PACSIN1, FGA, DOHH, TBPL1, GALNT7, VAMP7, MRPL36, DCTN6, ADRB1, MAP9, SBNO1, WNT9A, ZBTB45, CCDC28A, GAB2, CENPH, NAP1L3, TTLL1,
SLMAP, PRND, CYP39A1, ASRGL1, TRAK2, TMEM256, UTS2R, AMZ1, NR4A1, DPF1, DNAJC6, TAOK1, CDT1, PEX11A, CACNG1, SPRED1, SKIC2, VGLL4, L3MBTL3, XRN2, EIF2AK2, LRRC8D, HS6ST1, QRICH1, ING2,
MLIP, SIGLEC9, COCH, SH3GL2, SCHIP1, TP53I11, THNSL2, HOXA4, OR13J1, MTX1, ENOPH1, TFPT, MMS22L, RNASEH1, ATG4B, CCDC9, SPECC1L, CD207, RTF1, RPUSD1, HS6ST3, MTMR7, MNX1, ST3GAL5, SSU72,
LIG4, YME1L1, NRAS, HACD2, CIMIP2B, KPNB1, UNCX, NEDD8, HOOK1, PDP1, DEF6, SAA1, SLC10A7, TMEM45B, PPAT, AKTIP, MIXL1, R3HDM1, NARS2, RBM22, SASH3, GRHL2, SOS1, RPS6KA3, DDX19A,
ARHGAP10, CENPC, GPR18, RBM39, CNTLN, GSG1L, IFT20, SNX9, FKBP15, RGS4, IRS2, YIPF3, KIF27, RBFA, MAF1, ARFGEF3, PCDHB4, FAR1, RTN4, RILPL2, RAB3A, OR5I1, ANKZF1, FCHO1, UBE2M,
USP13, HSP90B1, LYST, NMI, CUEDC1, DUSP6, OLFM2, ZNF282, RSPH14, ISM1, C7orf25, OBP2B, MRTO4, TMEM17, AP1S2, PLEKHA4, FOSL2, PTCRA, ZNF280B, TMEM106A, TOR1AIP1, EGLN1, SRPX, SCNN1A, BCAS2,
CTSG, FBXO41, FAM32A, NQO1, SLC19A3, DBT, ZC3H14, METTL3, EPHA4, FOSB, KRT77, C17orf58, MAPK14, SPMIP8, ATAD1, RRAGD, COG4, SHTN1, NFATC4, UCHL5, PCK1, NECAP2, MKRN3, PSMG3, POC1A,
SPATS2L, SERPINF2, DDX54, UPB1, IL1A, IFI35, MSL2, SFRP4, VPS52, CD40LG, CLEC18B, ACP3, ZNF428, ARGLU1, SPOP, DR1, MFAP3, DYDC1, GDPD3, MTPN, HEBP2, PRICKLE3, RTP4, INSYN2A, CCR7,
CACNG3, HIF1A, GPAM, FUCA2, LCP2, CSF3R, MED30, APBB3, HIC1, TNFRSF11A, DCLK1, EIF2AK4, MRPS6, ACTB, IRGQ, FOS, ALLC, MICAL1, DCAF12, USP19, CLCN3, POLR2J, LSR, SLC10A3, HOXA3,
ZNF551, ZSCAN30, PCNP, GID8, SUGCT, CD6, SLC52A2, SMNDC1, BRIP1, LAMTOR1, AMMECR1L, FST, RUNDC3B, CDH12, SMYD1, REPS2, GUCY1A2, BCOR, BRWD3, TAAR5, PEX11G, HSBP1, TRPV2, AKAP1, PRKAA2,
PLAUR, MAPK4, HOXC12, ELK4, MANSC4, XIAP, FOXF2, THG1L, AMOTL2, METTL5, MTMR9, DMTN, MYBBP1A, RASAL2, OVCH2, CFAP119, PPP1R37, LYAR, ARIH2, CAMSAP2, MAP6, NAA20, YKT6, LYSET, LRRTM3,
CTRB2, DUSP9, ZBTB26, PIGY, HPGDS, ERF, JCAD, SPAG5, THBS4, NWD2, NME6, SSR4, SLC17A4, CCDC148, ATL2, NR4A3, PPP1R3B, SHC2, PDE6B, PAK6, SPRY2, PI4KA, NECTIN3, CHRM3, LRRC56,
CCDC59, PTRH1, SOX18, YBX3, DBN1, FSTL3, RHOBTB2, FBRSL1, SCMH1, SMG6, LARP1, URB1, PCDHGA1, MPIG6B, ANG, CELA2A, RNF146, CD300E, KRTCAP3, UVRAG, GNPTAB, NDUFAF3, OXGR1, ADAM18, RNASE9,
LOX, DCAF5, COIL, CRY2, RAD1, XPNPEP1, IGSF6, IL31RA, ARHGAP17, PRRG3, IRX6, MAD2L2, CERS5, FCRL1, SMIM24, SHISA5, CD72, TMED5, DCTN5, SF3B4, CTDNEP1, SPTLC3, PPARG, KLHL6, KNL1,
TUT1, IL12B, EVC2, FCER2, SARNP, CAV2, PIP4K2C, SNRNP25, RAB28, LIPK, AGER, TKFC, KIAA0319, GSTK1, ARHGEF9, UBIAD1, STX6, GUCY1B1, EEPD1, ADAM12, RPP25L, WDR17, CLEC4A, JDP2, SNRNP35,
ZBTB33, WWTR1, EDEM2, RASSF3, FYB1, CELF3, DCTPP1, ZNF281, MYOG, RFC5, RAB6A, KIF15, OR6B1, SRMS, TMCC2, SPATA31F1, GTF3C4, TRAM1L1, SMOX, BIRC6, SYNPO, PPP4R3B, PCNX1, CARS1, VPS8,
APLN, KIF2B, KRI1, S100A9, SAMD7, POLL, LRIT2, IFT27, TUB, MRPL18, COX20, KCNIP3, GLCCI1, SSNA1, LZTS3, CHRM4, TRAPPC3L, PODN, PCDH10, SSTR5, PSMD3, PRPF38A, SLITRK4, DRC4, KSR1,
OXNAD1, ICA1L, PRKD2, YLPM1, DDX50, MMRN1, NCBP1, HERPUD1, HTR3A, EGFR, CACNA2D1, GLIS1, ASPSCR1, RORB, RNF169, GATAD2B, OTUD6A, TMA7, SRSF6, PLIN2, FCSK, TFDP1, BLOC1S2, EIF1AD, PLD3,
FANCL, PHLPP2, DNASE2B, IHH, CLBA1, SUMO2, HDDC3, ST8SIA2, HCAR1, MAMDC2, CCN5, CHEK1, FKBP1A, EID1, STARD3, PHF21B, PPM1H, GGNBP2, CCDC120, ARL4D, UBE2G1, KNSTRN, PSMF1, BRSK2, KPNA6,
LGI1, KRT1, RRP7A, TRPV1, SSB, MID1IP1, TRIM38, WDR12, CAMTA2, MED25, SIK2, ARHGEF7, TIGD5, TOMM22, SERTAD1, SLAMF6, CASP8, ELOVL2, CD40, RXYLT1, UBE2Q1, QTGAL, KIFBP, ALDH1B1, ACBD6,
ONECUT1, FUNDC1, C12orf57, KLHDC1, NCOA2, JMJD4, DNAJB13, PTGIS, FOXN2, LACTB, SPHK2, BPTF, ZNF513, ATXN1, WDR83, TTC8, BOP1, SMG7, KPNA3, LRRC8B, RSPO4, SLC16A7, PIGC, THRB, LPAR2,
NGEF, RITA1, ETV6, DYNLRB1, MRPS10, MPC2, FBXO42, CCDC22, DENND4C, SLC26A9, ROR1, CRPPA, KCTD16, TLCD3A, HIGD1C, EPS8L3, SLC39A10, GADD45G, NDUFAF8, PRKACB, HINT3, HELZ, HIVEP3, CIC, RGS7BP,
CDK10, GUCY1A1, METAP2, AIFM2, SLC36A2, EMC4, FGF9, CDK9, PPP1R15B, NPNT, GADD45B, KLHL30, RTN4R, VPS9D1, IL13, SERPINA5, TNRC18, SPACA1, MUS81, CPS1, ITGA1, MUSTN1, PABPC1L, ELAPOR1, PRAG1,
PDE8B, GMIP, BLVRB, SETD2, PBX2, SPEF1, LRRC32, BSX, NR2F2, SMARCA2, DUSP14, HR, CCDC138, SEPTIN12, GSTM3, SLC4A11, SETD3, PLA2G5, TES, FZD10, ZNF382, ZNF446, SEC14L2, POLR3D, H2BC17,
CCDC169, DIO2, GRIA3, DRP2, GAPDH, ALG6, SHPRH, APBB1IP, UNC13B, HAUS2, ANO2, CNEP1R1, MDFIC, GRIN2A, CD300C, GABPB2, RIOK1, GFOD1, SEMA3G, STUB1, LNPK, MAN1A2, TET3, POP5, SERPINB4,
TIMD4, PABPN1L, MRPL3, AVEN, FAM161A, GTF2A1, SNX12, CRACR2A, CEP170B, FERRY3, AKT2, VPS37D, TNFRSF13C, ZKSCAN3, LARS1, ATOH8, PTP4A2, DMAP1, CIB4, TRIM54, RGS3, RFC1, DSC2, BAG4, RPP25,
NOAZFP, GIPR, SYCP1, TCAF2, NRARP, SEMA4C, CIRSR, CLDN23, CIRBP, FAM131A, B4GALT6, KRT7, ADGRB1, YTHDC2, SIX1, MED26, ATG16L1, NOTCH1, SFTPA1, IL36A, LIN7A, UPP2, VPS26A, NFKBID, CNFN,
ARHGEF5, CTNND2, ZC3H4, P3H1, RPS19BP1, PTH, SIM1, IQCE, IRF2BPL, YWHAH, ROS1, SNAI3, EIF4EBP1, RAPGEF1, TMEM120B, OR4M1, TBC1D1, POLR3H, MTRF1L, SH3RF3, AK1, RBKS, LPXN, PCK2, SPINK5,
C11orf86, CDX1, TNNC1, ARHGAP19, APBA3, RNF10, AMPD1, USP31, ARFIP2, PIGA, GPR34, POFUT4, GPR61, EED, ADRM1, CHAC1, PRSS37, LRATD1, REM2, RPRD2, RAPH1, SOX30, CAMK1G, LPAR4, CORO1A,
IFT56, SIRAL2, GRB7, GCAT, PPP1R1A, ALG3, COMMD10, EIF2B2, PHYHIP, YPEL1, ING5, RAB3GAP1, IRGC, POLR1C, PAPOLG, TIA1, GRPR, TGFBR1, PRR14, TCOF1, CLK2, NOCT, DNAAF6, PWWP2A, SUMO3,
MIB2, HPCA, UNC119B, BCL7A, TTC28, ARID5A, CREB3L4, ZNF697, ADAP1, SPACA9, TBC1D30, SORCS3, FZD2, FGF8, CCL2, SCAMP4, SLC2A13, SEPTIN1, KANSL2, RAPGEFL1, STX12, PER1, DLX3, MAP3K6, SLC22A1,
MYCT1, GPA33, GON4L, NMUR2, VTI1A, AMZ2, BPIFC, PRRC2B, PLCG1, PDZK1, KIAA0513, ENC1, UCHL3, CBLB, PCDHGB3, VNN1, ICAM2, MRPS18C, TRPM8, CHLSN, RS1, F7, GPN2, PLS1, MRPS33,
BDNF, ATP6V1H, HAND1, SARS2, CBLC, SLC9A9, CFAP206, EXOC4, RPA3, PYCR2, NCR1, SH3TC1, POLR3GL, FREY1, BLNK, RANBP9, SAFB, BOLA1, OLR1, MPP2, STXBP5, CBX6, PCDHB5, COQ10B, SURF6,
MYLIP, HES5, SERINC1, SPINT1, MCUR1, NYX, STARD8, CNNM1, ASCC3, MRAS, MXD4, NUDT14, GMPPB, GRM3, TMEM100, OSBPL8, PDCD4, HECW2, BPIFB3, NPPC, TNS3, GRM7, OSBPL3, NAIF1, TGM4,
SNAP29, CDADC1, EIF2AK3, SFXN3, GDF7, MARCHF4, PCDHA5, RPS6KB2, OR52I2, P4HA1, LAT2, WFS1, TC2N, ROCK2, LMBRD1, KIAA1549L, ABL2, SPATA46, ARHGEF39, ZP1, MRPL27, NRN1L, ENDOV, PHF8, SUSD4,
MYOD1, MB, TBC1D7, PCDHGC5, OR51I2, NYAP2, KBTBD2, TTPAL, CLEC11A, PHOX2A, POLR1B, SGSM2, UPP1, PRR15, NSD1, BFSP1, RAD21, FDFT1, CLYBL, ACVR1C, ZNF780A, VIRMA, ACYP1, PTPN5, POLA2,
ARID4A, CBFA2T2, POLR1H, NUDT9, SMPD1, DNAJC14, GIMAP8, PAK5, MFGE8, CAMK2A, CA1, SMAGP, PPEF1, TMEM88, MFSD2A, IFT172, GCA, ACAP1, C9orf40, CNNM4, HEBP1, RBSN, RNASE10, EFCAB6, TAF6L,
ZAR1, ESPNL, ASTL, KCTD17, MSTN, ACKR1, SPAG6, HCFC2, GPX5, CGGBP1, GRHPR, TMEM61, FXYD7, SMYD5, FEZF2, EPOR, AQP8, GP6, VPS45, DLX4, TNNT3, MAP3K5, ISG20L2, RTF2, CCDC39,
SDSL, LRRTM4, TRAPPC2L, MEN1, NMT1, ZNF407, EYA2, FBXL9P, PKNOX2, STAT4, EIF2B4, PRSS36, CNKSR2, HOOK2, ARL15, SNRNP200, GOLGA7B, LMTK3, TBC1D14, PPIA, SH3BP1, GLP2R, OLFML3, C8G, PRPF39,
NHERF4, TFAM, VRK1, ZNF655, KLK3, MYO1G, SACK1D, TMEM117, APOA1, BTBD8, SLC30A7, MAGI2, GNAQ, MVP, ZNF180, RRP1B, POLG, AP5B1, VMA22, FIGNL1, CFAP276, BCL2L11, TOR3A, FAM193A, UBE2B,
LAS1L, LHFPL1, EMILIN1, GTF2F1, SIGLEC10, MMP21, DPEP3, TNFSF8, SNX5, EYA4, SLC9A4, FAM174A, ABCE1, NRM, BCL9, RASSF7, UTP3, PXDN, TAT, BCL2L13, BCO1, FBXO22, PPM1M, PLOD2, TRAPPC12,
ACSM3, BLK, SPIN1, STK10, DUSP18, GYPC, CD70, HESX1, TMEM150A, TBC1D8, IGFN1, KLK10, HSF1, CYB561D1, RSPO3, TAS1R1, C1RL, GIPC2, ZFP82, AIP, CSRNP1, TBL1XR1, PDE4B, SLC5A12, TMEM82,
GAB3, MARCHF5, CSMD1, NDUFA7, PIEZO1, ARHGAP15, TRIM25, TCTN2, SNTB2, MAN2A2, RAB11FIP4, SELENOK, ARC, TIE1, POLR3B, PRRC2C, GINS1, KIF4A, TMEM132A, DDI2, GZMA, LYPD4, RGL1, ALAS1, EDN2,
SLITRK5, RPAP3, BCL2A1, LRFN5, METRNL, GLMN, ZNF43, TAS2R13, EYA1, KLRD1, TMEM231, DYRK1B, CHRM1, IL23A, ADTRP, MRTFB, TFIP11, IL18, KCNJ6, TIPE2, SUCLG2, FGF6, LRRC73, ZC3H3, RIMS1,
OLFM1, CEL, CYP3A7, HOXD3, POU4F2, GRAMD1B, GOLM2, KCNB1, TRIQK, HIF1AN, RFLNB, PIH1D1, HEG1, PTGS1, DUSP29, SERBP1, SPDL1, RGMA, TNFAIP6, ACTRT2, HYOU1, XKR7, PSMC3, ARHGEF18, KNG1,
DDX41, CHCT1, TWF2, RALY, FZR1, CWC25, KLK7, LRRN4, DAPP1, TSEN34, TIPE1, TXLNB, CCK, ATP5MK, ATG9B, SLC27A5, MDFI, LRRC2, KCNT2, ZHX1, CHRND, ZNF169, CAP2, RGS18, TKTL2,
ZFP57, SLC25A31, ZDHHC16, RHCG, B2M, UBA2, PPP1R3C, RAB10, CCN1, TRA2A, EFNA1, LPIN3, AJAP1, SUDS3, OPLAH, TBC1D12, FBXO4, RPL7L1, RASL12, TG, CRISPLD1, PUM1, AGGF1, SYT16, KHNYN,
GARRE1, NAGPA, GATD1, CCDC146, ZBTB42, NDFIP1, MAS1, HKDC1, TMEM81, NOP56, TMEM116, PCDHA11, RPL35, NHLH1, CATSPERZ, CRH, ZNF524, LRIT1, MORC2, MICALL1, EFNA3, ALDH3A1, ZCCHC3, ATF7, BFAR,
TAAR2, CIMAP1C, POU5F1, C9orf50, CCL3L3, PCGF2, SPRED2, DAB1, CLPS, HNRNPDL, PHTF2, PFKFB4, NXN, SATB2, CTU1, MGAT5B, SEPTIN6, FETUB, CD44, ACVR1, LPCAT3, RIBC2, KCNH5, F11, NXPE4,
STOM, NUP62, ARL13B, GAPT, SF3A3, H2BC18, ZNF239, NCAPG, GNB1L, ATP2B4, TMEM177, POU2F2, TBC1D23, SNTG1, FLOT1, ZFP62, CABP5, CDK1, ANKRD27, DNAJC28, NUCKS1, ELL2

Low expression (110):
- ST7 (suppression of tumorigenicity 7)
- CDIN1 (CDAN1 interacting nuclease 1)
- AAMP (angio associated migratory cell protein)
- ETNK1 (ethanolamine kinase 1)
- SUPT6H (SPT6 homolog, histone chaperone and transcription elongation factor)
- HECTD4 (HECT domain E3 ubiquitin protein ligase 4)
- TKT (transketolase)
- ESPL1 (extra spindle pole bodies like 1, separase)
- GLUL (glutamate-ammonia ligase)
- PI15 (peptidase inhibitor 15)
- CD79A (CD79a molecule)
- SBNO2 (strawberry notch homolog 2)
- RIT1 (Ras like without CAAX 1)
- RNF14 (ring finger protein 14)
- MYH4 (myosin heavy chain 4)
- KCNN3 (potassium calcium-activated channel subfamily N member 3)
- CS (citrate synthase)
- ENTPD1 (ectonucleoside triphosphate diphosphohydrolase 1)
- RPAIN (RPA interacting protein)
- NTF4 (neurotrophin 4)
- GSTM4 (glutathione S-transferase mu 4)
- MTSS2 (MTSS I-BAR domain containing 2)
- REEP4 (receptor accessory protein 4)
- MIMS1 (mitochondrial inner membrane structural 1)
- SAV1 (salvador family WW domain containing protein 1)
- WDR46 (WD repeat domain 46)
- MS4A7 (membrane spanning 4-domains A7)
- CYP51A1 (cytochrome P450 family 51 subfamily A member 1)
- ITGA5 (integrin subunit alpha 5)
- TMEM94 (transmembrane protein 94)
- TOP1MT (DNA topoisomerase I mitochondrial)
- MIEN1 (migration and invasion enhancer 1)
- NRG4 (neuregulin 4)
- SLC25A5 (solute carrier family 25 member 5)
- METTL27 (methyltransferase like 27)
- SFPQ (splicing factor proline and glutamine rich)
- SERPINB1 (serpin family B member 1)
- FBXO8 (F-box protein 8)
- AAR2 (AAR2 splicing factor)
- ZFX (zinc finger protein X-linked)
- UTS2B (urotensin 2B)
- UQCRC2 (ubiquinol-cytochrome c reductase core protein 2)
- CFAP298 (cilia and flagella associated protein 298)
- NFATC1 (nuclear factor of activated T cells 1)
- TUBB2A (tubulin beta 2A class IIa)
- TEX261 (testis expressed 261)
- TEX46 (testis expressed 46)
- LY6G6D (lymphocyte antigen 6 family member G6D)
- CHAF1A (chromatin assembly factor 1 subunit A)
- CNTN2 (contactin 2)
- RPL18A (ribosomal protein L18a)
- POLR3E (RNA polymerase III subunit E)
- NTNG1 (netrin G1)
- DYRK1A (dual specificity tyrosine phosphorylation regulated kinase 1A)
- HOOK3 (hook microtubule tethering protein 3)
- DPT (dermatopontin)
- ZFHX3 (zinc finger homeobox 3)
- CHD7 (chromodomain helicase DNA binding protein 7)
- MAP6D1 (MAP6 domain containing 1)
- GTF2I (general transcription factor IIi)
- EVI2B (ecotropic viral integration site 2B)
- BEND3 (BEN domain containing 3)
- HDGF (heparin binding growth factor)
- EPPIN (epididymal peptidase inhibitor)
- ZNF658 (zinc finger protein 658)
- PAGR1 (PAXIP1 associated glutamate rich protein 1)
- GPCPD1 (glycerophosphocholine phosphodiesterase 1)
- HDAC3 (histone deacetylase 3)
- ARHGDIB (Rho GDP dissociation inhibitor beta)
- NHP2 (NHP2 ribonucleoprotein)
- SAR1B (secretion associated Ras related GTPase 1B)
- MRPS15 (mitochondrial ribosomal protein S15)
- SH3BP5 (SH3 domain binding protein 5)
- METAP1D (methionyl aminopeptidase type 1D, mitochondrial)
- PAQR6 (progestin and adipoQ receptor family member 6)
- WIPI2 (WD repeat domain, phosphoinositide interacting 2)
- SPATA22 (spermatogenesis associated 22)
- ADAMTS10 (ADAM metallopeptidase with thrombospondin type 1 motif 10)
- KIDINS220 (kinase D interacting substrate 220)
- USP54 (ubiquitin specific peptidase 54)
- SAT1 (spermidine/spermine N1-acetyltransferase 1)
- HDC (histidine decarboxylase)
- ZFAND2A (zinc finger AN1-type containing 2A)
- BRIX1 (biogenesis of ribosomes BRX1)
- STYXL1 (serine/threonine/tyrosine interacting like 1)
- SARS1 (seryl-tRNA synthetase 1)
- SETD7 (SET domain containing 7, histone lysine methyltransferase)
- TSPAN7 (tetraspanin 7)
- ACSL6 (acyl-CoA synthetase long chain family member 6)
- PI4K2B (phosphatidylinositol 4-kinase type 2 beta)
- ABCA2 (ATP binding cassette subfamily A member 2)
- BRMS1L (BRMS1 like transcriptional repressor)
- PCYT2 (phosphate cytidylyltransferase 2, ethanolamine)
- NUP93 (nucleoporin 93)
- RASSF8 (Ras association domain family member 8)
- CMPK2 (cytidine/uridine monophosphate kinase 2)
- CIZ1 (CDKN1A interacting zinc finger protein 1)
- FAM162A (family with sequence similarity 162 member A)
- GHITM (growth hormone inducible transmembrane protein)
- RASSF9 (Ras association domain family member 9)
- ATP2A2 (ATPase sarcoplasmic/endoplasmic reticulum Ca2+ transporting 2)
- FBXO44 (F-box protein 44)
- IL17RC (interleukin 17 receptor C)
- NEO1 (neogenin 1)
- PTGDR2 (prostaglandin D2 receptor 2)
- LONP2 (lon peptidase 2, peroxisomal)
- NDUFS1 (NADH:ubiquinone oxidoreductase core subunit S1)
- ATP1B3 (ATPase Na+/K+ transporting subunit beta 3)
- AVPI1 (arginine vasopressin induced 1)
- POLE3 (DNA polymerase epsilon 3, accessory subunit)
